Organism: Homo sapiens
Source: Harmonizome dataset GO Biological Process Annotations 2025
Set type: biological process
Association: gene-biological process associations from curated gene annotations
Measurement: association by literature curation

Genes (14):
- ABHD6 (abhydrolase domain containing 6, acylglycerol lipase)
- FA2H (fatty acid 2-hydroxylase)
- MGLL (monoglyceride lipase)
- DGAT2L6 (diacylglycerol O-acyltransferase 2 like 6)
- ABHD12B (abhydrolase domain containing 12B)
- DGAT2 (diacylglycerol O-acyltransferase 2)
- ABHD16A (abhydrolase domain containing 16A, phospholipase)
- DGAT1 (diacylglycerol O-acyltransferase 1)
- ABHD16B (abhydrolase domain containing 16B)
- PLA2G4A (phospholipase A2 group IVA)
- MOGAT2 (monoacylglycerol O-acyltransferase 2)
- MOGAT3 (monoacylglycerol O-acyltransferase 3)
- ABHD12 (abhydrolase domain containing 12, lysophospholipase)
- AWAT2 (acyl-CoA wax alcohol acyltransferase 2)

Set: monoacylglycerol metabolic process
Link: http://amigo.geneontology.org/amigo/term/GO:0046462
